Organism: Homo sapiens
Source: Enrichr library Tissue Protein Expression from ProteomicsDB
Set type: proteins with high abundance in a cell line or tissue by mass spectrometry
Resource: https://www.proteomicsdb.org/

Genes (301):
ZCCHC3 WDR55 RCL1 MED10 HS2ST1 GPATCH3 R3HDM4 AMOTL1 DOLK CSPP1 AKR1C4 LLPH B4GALT2 POU2F1 SNRPB ERP27 FNBP4 CLPS MRPS30 RPP14 WDR49 ATP13A3 NOTCH1 DNLZ CHST11
SELENON SPC25 LAT2 ZNF217 LRRC49 KIF21B CFAP73 RSL24D1 DAXX EIF2AK3 TEKT1 NOP53 CCNB2 CCPG1 C10orf67 WDR46 BCL2L11 TYSND1 RPL37 PNLIPRP1 CBS PRKD3 MRFAP1 CHST1 ZBTB42
SLC4A7 CCNYL2 DUSP6 CDKL3 HCRTR2 DAGLA TFAP2C PLA2G1B CCDC28A SPRR2F BRD9 DMAC2 SKA3 ZNF551 WDR83OS SLC16A7 GINS1 YPEL5 SRPK2 SPC24 ANKRD50 ARMC8 KIF2C LINGO1 UBE2T
VAX2 LZTS2 ZMYM4 TP53TG5 TBP SMG9 DLGAP5 ZFAND2B NAA80 MRPL32 TNK2 PTPN5 SLC10A3 MRPL35 SNTG2 KDM2B DIAPH3 DUS1L MS4A1 CASP2 ABCC12 RPGRIP1L DDX28 AZI2 TOR4A
CCNL2 ANAPC7 SLC25A14 GRB10 TREM2 ENTR1 NUAK1 SAMD12 IMP4 LAPTM5 REEP3 RBM43 TNFRSF11B HTR7 ESPN PKD2L1 CSNK1E GEMIN7 EIF3C CTRL LPIN3 TUBGCP4 PINK1 RFFL TEFM
PLK1 MRPS5 FOLR3 ADGRG3 ZNF622 MRPL27 LINC02877 CSGALNACT2 SUGP2 PCGF5 PSD4 PNLIPRP2 WEE1 RBFA ARMH4 SLFN11 ERCC5 MAEA STARD3NL TYROBP CELA2A NPHP3 KIF20A MAP4K4 CSNK1D
C6orf132 GK5 BRIP1 PAPOLG TRMT2A ANKRD27 SPOUT1 SMC6 KDM5D TSEN2 CCL5 SLAMF8 PGS1 GDPD4 GRAMD1A MACO1 DYRK2 SLX9 RNF5 ARID5B CCL20 EIF1B TPCN2 KRT32 CDC26
MAP3K1 KCTD5 BAP1 ABL2 FANCD2 SRSF8 CTRB2 HAP1 DDX56 IL12RB2 LTV1 OR5M8 AP4B1 ATP13A5 WDR89 VANGL1 IVNS1ABP RPL22L1 CD37 MPP4 RANBP10 TCF3 SLC38A1 CFAP100 SLC66A1
MDH1B KASH5 CDK13 MRPL16 GNL3L E2F4 PDE6A COL11A2 NGDN TAF6L PDCD2 INSYN1 ULK2 TTC39C LAT TMEM64 PANX1 ETFBKMT CUZD1 RIOK1 IFNGR1 ANAPC15 TIMM23 ZNF284 MLC1
SERPINB11 BEND3 MED12 MRPS14 FMNL3 MPHOSPH6 MYH7B NFIL3 CELA3B IL1B ZNF778 MRPL42 ANGEL2 UTP11 DESI2 NXNL1 MRPL54 UNC50 FAM89A NSMCE1 MAK16 RPL7L1 MSANTD3 UTY PRDM7
SPI1 UBE2S CELA3A MZT2B C12orf43 ZNF407 PDC SURF2 ABTB1 CCNH CKS2 CUEDC1 MRPL3 RPS4Y1 DEFB119 CYP1B1 LEMD1 AURKAIP1 DSCAML1 RDH8 UST ANKRD7 KIFC2 CLDN23 NYAP2
GNLY NEK6 CCNDBP1 ANO8 FPR2 ARHGDIG TMC6 CTRC WDR62 ADAMTS16 MKRN1 MPV17L2 TMEM54 CSF3 KAT2A CSGALNACT1 SPRY2 LTAP1 FOXA1 SMN1 MPHOSPH9 EDEM2 ZBTB7B CELA2B MED21
TREM1

Set: pancreas
